Organism: Homo sapiens
Source: RegNetwork

Targets (2):
- MAGEA11 (MAGE family member A11)
- MAX (MYC associated transcriptional regulator X)

Regulator: MXD3 (MAX dimerization protein 3)
